Organism: Arabidopsis thaliana
Source: Gene Ontology annotations
Aspect: biological process
Evidence codes: IEA electronic annotation

Genes annotated directly: involved in, IEA (4):
PDS1 GSTZ1 GSTZ2 AT1G12050

Further genes annotated to more specific terms (84):
AAS, AAT, ADCL, ADT1, ADT2, ADT4, ADT5, ADT6, APG10, ASA1, ASA2, ASB1, AT-HF, AT-IE, AT1G15710, AT1G22410, AT1G24807, AT1G24909, AT1G25083, AT1G25155, AT1G44542, AT1G48860, AT1G55090, AT2G04400, AT2G45300,
AT3G28760, AT3G55840, AT3G55870, AT4G02610, AT4G28410, AT4G28420, AT4G34180, AT4G35220, AT5G28237, AT5G34930, AT5G36160, AT5G48220, AT5G57890, AT5G66120, ATP-PRT1, ATP-PRT2, CM1, CM2, CM3, CYP79B2, CYP79B3, CYP83B1, DHS1, DHS2, EMB1144,
emb1997, GCR1, GP ALPHA 1, HDH, HGO, HISN5B, HISN6B, HPA1, HSPRO2, IGPD, IMPL2, MYB20, MYB34, MYB42, MYB43, MYB85, PAI1, PAI2, PAI3, PAL1, PAL2, PAL3, PAL4, PD1, SK2,
SKL2, SUR1, TAT3, TAT7, TRP1, TSA1, TSB1, TSB2, TSBtype2

GO term: aromatic amino acid metabolic process
The chemical reactions and pathways involving aromatic amino acid family, amino acids with aromatic ring (phenylalanine, tyrosine, tryptophan).
Identifier: GO:0009072
Synonyms: aromatic amino acid family metabolic process; aromatic amino acid family metabolism
Parent terms: is a amino acid metabolic process; is a carboxylic acid metabolic process
Child terms with annotated genes: aromatic amino acid biosynthetic process (64); aromatic amino acid catabolic process (23); 'de novo' NAD+ biosynthetic process from L-tryptophan (1)
